Organism: Homo sapiens
Source: GTRD 20.06
Method: at least one ChIP-seq meta-cluster of the factor in the promoter, -1000 to +100 bp from the transcription start site

Bound genes (50):
AC097532.2, AC243654.3, ADA, AL160411.1, ANK3, C2CD4A, CABLES1, CASTOR3P, CLIP1, CLTC, CPSF4, DLG5, DSCAM-AS1, ENSG00000198106, ENSG00000214425, ENSG00000242136, ENSG00000244619, ENSG00000279362, ENSG00000283156, FBXW7, GPR146, GREB1L, GSE1, GTPBP2, HSPBAP1,
KCNG3, METTL2A, OTUD5, OVOL2, PFN2, PKD1L2, PLXNB1, PPP4R3B, PPP4R3B-DT, PTCD1, PTPA, RND2, S100A1, S100A13, SEMA3B, SIX2, SLC11A2, SLC49A4, SMURF2, STAG2, TMPRSS4, USP2, ZFP36L1, ZFP64, ZNF862

Factor: SIX4 (SIX homeobox 4)
